# mitotic division septum assembly

Organism: Schizosaccharomyces pombe
Source: Gene Ontology annotations
Aspect: biological process
Evidence codes: EXP inferred from experiment; IBA biological aspect of ancestor; IEP expression pattern; IMP mutant phenotype

The assembly and arrangement of a septum that spans the plasma membrane interface between progeny cells following mitotic cytokinesis. The progeny cells that form a division septum are not able to exchange intracellular material.

Genes annotated directly (10):
- art1 (arrestin-related substrate adaptor for RhoGEF, Art1): involved in, IMP PMID:25473118
- bgs1 (primary septum and spore wall linear 1,3-beta-glucan synthase catalytic subunit Bgs1): involved in, IMP PMID:10545452
- chr4 (SEL1/TPR repeat protein1, 3-beta-glucan synthase regulatory factor Chf3/Chr4): involved in, IMP PMID:15449309; IBA
- cyk3 (cytokinesis protein Cyk3): involved in, IMP PMID:22573890; IBA
- fic1 (contractile ring-membrane anchor Fic1): involved in, EXP PMID:37158439
- rga7 (Rho-type GTPase-activating protein Rga7): involved in, IMP PMID:30840879
- rng10 (protein Rng10): involved in, IMP PMID:27385337; IMP PMID:30840879
- sbg1 (actinomyosin ring linker protein Sbg1): involved in, EXP PMID:27898700; EXP PMID:34910579
- smi1 (beta-glucan synthase adaptor protein Smi1): involved in, EXP PMID:34910579
- uds1 (septation protein Uds1): involved in, IEP PMID:20460254

Further genes annotated to more specific terms (2):
ags1 bgs4

Identifier: GO:0140278
Parent terms: is a division septum assembly; is a mitotic cytokinetic process
Child terms with annotated genes: primary cell septum biogenesis (2); secondary cell septum biogenesis (1)
